Transcription factor: ZNF296 (zinc finger protein 296)
Species: Homo sapiens
Database: ChEA3 tissue library, endocrine glands
Content: genes co-expressed with the factor in samples of this tissue

Co-expressed genes (300):
IL12A, PLPP4, RP11-618P13.1, AC091813.2, RP11-651J20.1, AC004231.7, RP11-299H22.4, LONRF2P1, LINC00431, IL20, AC073109.2, AC171558.1, RFPL4A, FOLR3, RP11-294C11.11, CTD-2287O16.3, ARL14EPL, RP11-95M15.2, C11orf87, OR4N3P, RP11-294C11.3, RP11-294C11.8, MCTP1, OR4H6P, GADD45B,
CEBPB, NIPAL4, H1-6, GOLGA2P11, OR4N4, RP11-69H14.9, SGCZ, RP11-697E23.1, RP11-294C11.7, DNMT3B, RP11-299H22.3, RP11-193H5.2, RP11-983G14.5, NLRP10, ALX1, NR1D1, MPP3, OR4F15, FKBP15, RP11-81B23.1, PHLDA2, RP11-983G14.2, ADORA2B, RNASEH1P1, ST13P12,
PALM2AKAP2, KRT34, SERPINB7, PATL1, AC171558.2, GNPDA1, OR4Q1P, RP11-294C11.1, MMP3, RP11-341G5.2, FOXC2, PRPF19P1, LHX1, SPANXB1, RPL7P18, MAGEB1, MYEOV, ZNF280A, GPR150, DEFB1, CSN2, RPS19P6, RMND5A, CEACAMP8, RP11-200A13.1,
HCG4B, TMCC1P1, AC171558.3, HAUS6P2, MGLL, CRY1, TARDBPP1, CSF2, OR2H2, IL13RA2, TENT4A, AC093616.4, IRS2, SH2D5, OR11J2P, BNC1, SETP6, TP53TG5, PSMB3P2, SNX19P2, CEP295NL, KLHL21, RNF103, CLDN14, CTD-2010I16.1,
AC073135.3, COLEC10, FOSL1, OR11J5P, CPA4, LITAF, BAIAP2, MYCT1, ZNF299P, CSN1S1, BCLAF1P1, CCDC144NL, DKK3, TFF2, ZNF519P3, MAGEC3, RP5-1049G16.4, SNAI1, MAFG, ACTR3BP4, PRNP, CEACAMP6, RP11-294C11.9, EPHA2, RP11-472E5.3,
POTEM, SPRY4, ALOXE3, TNRC18P1, ZNF335, SPANXC, TPD52L3, PSG3, CBX4, MSANTD2P1, NGF, STX3, UCN2, POU3F1, PDE7B, TNFSF9, FOXL1, CDK5R1, CTD-2083E4.5, AC139712.2, DKK1, RRAGC, CEACAMP10, ARHGAP23, INSYN2B,
MMP1, ANKRD33B, SPANXD, PTPRR, TENT5B, CARD18, CCT5P1, ANKRD33, TIMP2, LYPD6, ULBP2, PPAN-P2RY11, LVRN, RAB3B, SLC6A15, SERTAD2, P2RY1, AC009303.3, OACYLP, CENPIP1, SLCO1B3, S1PR3, RP11-78F17.3, CBLIF, RPS8P10,
AMTN, SLCO4A1, KLF7P1, CTD-2501B8.1, DDX43P1, CYP4A22, EPG5, ULBP1, OR11H3P, VENTXP5, IER5, ABHD5, XKR8, DUSP3, UBE2V1P12, CTD-2026D23.1, CNTF, ANKRD50, PMAIP1, RNF103-CHMP3, RND3, RPL18AP3, GULP1, TIGD2, YTHDF1,
LFNG, OR4F14P, MAT2A, RP11-1166P10.1, RP11-294C11.10, UBTD1, KCTD5, NCOA3, KITLG, RP11-781M16.1, ALPK2, NAA11, HBEGF, TMPRSS11F, EPHB2, CSN3, CNIH2, LRFN4, CASP5, OR7E100P, ZNF628, IQCJ-SCHIP1, HNRNPA3P9, MAPKAPK5P1, BCL2A1,
PLCZ1, FJX1, TSC22D2, ELFN2, PYDC2, NAP1L4P1, BASP1, ZBTB43, TOX2, RP11-550F7.1, EHD1, SOCS1, UBTD2, TEKT4, ZDHHC20P4, PUSL1, BCL9L, PSG11, STATH, KDSR, RPP40P1, PLEKHM1, TRIM28, MSANTD3, TRIML2,
TGIF2-RAB5IF, WSCD1, KLF7, RP6-99M1.1, FTSJ1, VAC14, SPMIP9, CCDC85B, TMED7-TICAM2, SZRD1, RP11-288C17.1, ITPRIP, SLFNL1, PSG9, GPR176, POGLUT2P1, MGAT5B, BMS1P13, MID1, RPSAP52, C12orf75, PSG6, TUBB4B, RPS3P2, ZNF598,
CEP72, CTD-2533G20.1, FNIP1, OR4F17, COTL1, RIPK2, TOR4A, SQSTM1, PPP3R1, NBPF21P, RP11-669M2.2, SHB, RAB7A, TUBA1C, AP000350.6, ZNF703, SLC7A5P1, NLRP3P1, ANKRD30BP1, PPAN, CTU1, RPUSD1, LIMA1, RP11-603B24.2, CORO1C
